Structure: um1
Species: Caenorhabditis elegans
Database: WormBase anatomy annotations
Description: Uterine muscle 1
Identifier: WBbt:0004882
Parent terms: is a uterine muscle, type 1

Genes expressed here (1):
- unc-53 (Adapter protein unc-53;Calponin-homology (CH) domain-containing protein): WBPaper00005353
